GO term: RNA repair
Species: Gallus gallus
Database: Gene Ontology annotations
Description: Any process that results in the repair of damaged RNA.
Identifier: GO:0042245
Parent terms: is a RNA metabolic process
Aspect: biological process
Evidence codes: IBA biological aspect of ancestor; IEA electronic annotation

Genes annotated directly (1):
- FTO (FTO, alpha-ketoglutarate dependent dioxygenase): involved in, IEA; IBA
